Organism: Homo sapiens
Source: Harmonizome dataset HMDB Metabolites of Enzymes
Set type: metabolite
Association: protein-metabolite associations by manual literature curation
Measurement: association by literature curation

Genes (34):
CETP, CPT1A, MGLL, LIPF, PLB1, APOC3, CD36, APOA5, LIPC, MOGAT2, DGAT1, CPT2, SLC27A1, APOA4, LIPG, APOB, APOE, PNLIPRP2, MTTP, PNLIPRP1, P4HB, PNLIP, MOGAT3, LIPE, DGAT2,
LIPA, PNPLA3, CEL, LPL, PNPLA4, CPT1B, MOGAT1, CES1, APOA1

Gene set: TG(22:0/18:4(6Z,9Z,12Z,15Z)/20:2n6)
Link: http://www.hmdb.ca/metabolites/HMDB46868
